Organism: Homo sapiens
Source: miEAA, GO Annotations indirect mature

microRNAs (4):
- hsa-miR-335-5p
- hsa-miR-421
- hsa-let-7b-5p
- hsa-miR-197-3p

microRNA set: Golgi vesicle docking (GO:0048211)
